Pathway: PNAT
Species: Homo sapiens
Database: PANTHER Pathway, Enrichment Map gene sets
Identifier: P05912

Genes (45):
ADCY2 ADCY7 CLIC6 DRD1 DRD2 DRD4 DRD5 EPB41 EPB41L1 EPB41L2 EPB41L3 FLNA GNAI1 GNAI2 GNAI3 GNAZ GNB1 GNB2 GNB3 GNB4 GNG11 GNG3 GNG4 GNG8 KCNK3
KCNK9 PPP1CA PPP1CC PPP1R1B PRKACA PRKACB PRKACG PRKAR2A PRKAR2B PRKX SLC18A2 SLC6A3 SNAP23 SNAP25 SNAP29 STX3 VAMP1 VAMP2 VAMP3 VAMP8
